RFWD2
Homo sapiens, miEAA, NPInter mature

microRNAs (61):
hsa-miR-130a-3p hsa-miR-184 hsa-miR-577 hsa-miR-4272 hsa-miR-3173-3p hsa-miR-16-1-3p hsa-miR-586 hsa-miR-3167 hsa-miR-16-2-3p hsa-miR-1180-3p hsa-miR-3150a-3p hsa-miR-5688 hsa-miR-186-3p hsa-miR-424-5p hsa-miR-429 hsa-miR-373-3p hsa-miR-499a-3p hsa-miR-3133 hsa-miR-199a-5p hsa-miR-589-3p hsa-miR-377-3p hsa-miR-570-3p hsa-miR-195-3p hsa-miR-3065-3p hsa-miR-548d-3p
hsa-miR-607 hsa-miR-548c-3p hsa-miR-4266 hsa-miR-655-3p hsa-miR-378c hsa-miR-3148 hsa-miR-876-5p hsa-miR-142-3p hsa-miR-6504-3p hsa-miR-200c-3p hsa-miR-497-3p hsa-miR-15b-5p hsa-miR-185-3p hsa-miR-503-3p hsa-miR-7-1-3p hsa-miR-660-5p hsa-miR-27b-3p hsa-miR-548l hsa-miR-335-3p hsa-miR-374c-5p hsa-miR-625-3p hsa-miR-3175 hsa-miR-3126-3p hsa-miR-4306 hsa-miR-330-3p
hsa-miR-103a-2-5p hsa-miR-4644 hsa-miR-548o-3p hsa-miR-7-2-3p hsa-miR-1224-3p hsa-miR-149-3p hsa-miR-200b-5p hsa-miR-199b-5p hsa-miR-495-3p hsa-miR-1272 hsa-miR-1323
